Organism: Homo sapiens
Source: miEAA, miRWalk GO mature

microRNAs (3):
hsa-miR-1-3p, hsa-miR-17-5p, hsa-miR-335-5p

microRNA set: GO0072657 protein localization in membrane
